Organism: Mus musculus
Source: Gene Ontology annotations
Aspect: biological process
Evidence codes: IBA biological aspect of ancestor; IDA direct assay; IEA electronic annotation; IEP expression pattern; IMP mutant phenotype; ISO sequence orthology; ISS sequence or structural similarity

Genes annotated directly (55):
- Aqp1 (aquaporin 1): involved in, ISS; IEA; ISO
- Got1 (glutamic-oxaloacetic transaminase 1, soluble): involved in, ISO; IEA
- Mir5621 (microRNA 5621): acts upstream of or within, IDA PMID:25959411
- Mir148b (microRNA 148b): acts upstream of or within, IDA PMID:25959411
- Mir154 (microRNA 154): acts upstream of or within, IDA PMID:25959411
- Mir1957a: acts upstream of or within, IDA PMID:25959411
- Mir208a (microRNA 208a): acts upstream of or within, IMP PMID:17379774
- Wnt11 (WNT family member 11): acts upstream of or within, IDA PMID:25959411
- Mir26a-1 (microRNA 26a-1): acts upstream of or within, IDA PMID:25959411
- Piezo1 (piezo-type mechanosensitive ion channel component 1): involved in, IBA
- F11r (F11 receptor): involved in, IEA; ISO
- Mir665 (microRNA 665): acts upstream of or within, IDA PMID:25959411
- Mir300 (microRNA 300): acts upstream of or within, IDA PMID:25959411
- Mir92-2 (microRNA 92-2): acts upstream of or within, IDA PMID:25959411
- Mir695 (microRNA 695): acts upstream of or within, IDA PMID:25959411
- Mir376a (microRNA 376a): acts upstream of or within, IDA PMID:25959411
- Mir495 (microRNA 495): acts upstream of or within, IDA PMID:25959411
- Habp4 (hyaluronic acid binding protein 4): involved in, ISS; ISO
- Mir3473c (microRNA 3473c): acts upstream of or within, IDA PMID:25959411
- Mir760 (microRNA 760): acts upstream of or within, IDA PMID:25959411
- Atp1a2 (ATPase, Na+/K+ transporting, alpha 2 polypeptide): involved in, ISO; IEA
- Sox9 (SRY (sex determining region Y)-box 9): involved in, IDA PMID:21512138
- Mir511 (microRNA 511): acts upstream of or within, IDA PMID:25959411
- Mir652 (microRNA 652): acts upstream of or within, IDA PMID:25959411
- Pax2 (paired box 2): involved in, IEP PMID:17164400
- Mir194-2 (microRNA 194-2): acts upstream of or within, IDA PMID:25959411
- Mir26a-2 (microRNA 26a-2): acts upstream of or within, IDA PMID:25959411
- Mir691 (microRNA 691): acts upstream of or within, IDA PMID:25959411
- Plec (plectin): involved in, IMP (part of regulation of vascular permeability; occurs in endothelial cell) PMID:26519478
- Col1a1 (collagen, type I, alpha 1): involved in, IEP PMID:21625049; IEA
- Ptpn11 (protein tyrosine phosphatase, non-receptor type 11): acts upstream of, ISO | involved in, ISO
- Mir379 (microRNA 379): acts upstream of or within, IDA PMID:25959411
- Ripor2 (RHO family interacting cell polarization regulator 2): involved in, IMP PMID:27269051
- Scx (scleraxis scleraxis bHLH transcription factor): involved in, IEP PMID:21625049
- Mir101b (microRNA 101b): acts upstream of or within, IDA PMID:25959411
- Mir143 (microRNA 143): acts upstream of or within, IDA PMID:25959411
- Mir410 (microRNA 410): acts upstream of or within, IDA PMID:25959411
- Dag1 (dystroglycan 1): involved in, ISO; IEA
- Ankrd1 (ankyrin repeat domain 1): involved in, IEA; ISO
- Mir1192 (microRNA 1192): acts upstream of or within, IDA PMID:25959411
- Cnn2 (calponin 2): acts upstream of or within, ISO PMID:16236705
- Mir3092 (microRNA 3092): acts upstream of or within, IDA PMID:25959411
- Mir125b-1 (microRNA 125b-1): acts upstream of or within, IDA PMID:25959411
- Mir5128 (microRNA 5128): acts upstream of or within, IDA PMID:25959411
- Kcnk4 (potassium channel, subfamily K, member 4): involved in, ISS; ISO
- Bag3 (BCL2-associated athanogene 3): acts upstream of or within, IMP (occurs in cardiac muscle tissue) PMID:16936253; IMP (occurs in skeletal muscle tissue) PMID:16936253
- Mir1895 (microRNA 1895): acts upstream of or within, IDA PMID:25959411
- Tmem87a (transmembrane protein 87A): involved in, ISS; ISO
- Ptger4 (prostaglandin E receptor 4 (subtype EP4)): involved in, IEP (occurs in podocyte) PMID:14665434
- Mir301 (microRNA 301): acts upstream of or within, IDA PMID:25959411
- Mir214 (microRNA 214): acts upstream of or within, IDA PMID:25959411
- Pde2a (phosphodiesterase 2A, cGMP-stimulated): involved in, IDA PMID:21571906
- Tmem150c (transmembrane protein 150C): involved in, IMP PMID:27321926
- Piezo2 (piezo-type mechanosensitive ion channel component 2): involved in, IBA
- Pecam1 (platelet/endothelial cell adhesion molecule 1): acts upstream of, ISO | involved in, IEA; ISO

Genes annotated directly: involved in, ISO (12):
- Akt1 (Akt serine/threonine kinase 1)
- Arhgdia (Rho GDP dissociation inhibitor alpha)
- Atp1a1 (ATPase, Na+/K+ transporting, alpha 1 polypeptide)
- Cav1 (caveolin 1, caveolae protein)
- Ctnnb1 (catenin beta 1)
- Ednra (endothelin receptor type A)
- Gsk3b (glycogen synthase kinase 3 beta)
- Mkx (mohawk homeobox)
- Nos1 (nitric oxide synthase 1, neuronal)
- Nos3 (nitric oxide synthase 3, endothelial cell)
- Rac1 (Rac family small GTPase 1)
- Tek (TEK receptor tyrosine kinase)

Genes annotated directly: involved in, IEA (38):
- Irf1 (interferon regulatory factor 1)
- Casp8 (caspase 8)
- Bak1 (BCL2-antagonist/killer 1)
- Ltbr (lymphotoxin B receptor)
- Tlr7 (toll-like receptor 7)
- Tgfb1 (transforming growth factor, beta 1)
- Tlr3 (toll-like receptor 3)
- Map2k4 (mitogen-activated protein kinase kinase 4)
- Fgf2 (fibroblast growth factor 2)
- Tlr4 (toll-like receptor 4)
- Itgb3 (integrin beta 3)
- Nfkb1 (nuclear factor of kappa light polypeptide gene enhancer in B cells 1, p105)
- Slc38a2 (solute carrier family 38, member 2)
- Mag (myelin-associated glycoprotein)
- Bad (BCL2-associated agonist of cell death)
- Cradd (CASP2 and RIPK1 domain containing adaptor with death domain)
- Bnip3 (BCL2/adenovirus E1B interacting protein 3)
- Cyba (cytochrome b-245, alpha polypeptide)
- Tnfsf14 (tumor necrosis factor (ligand) superfamily, member 14)
- Cd40 (CD40 antigen)
- Casp2 (caspase 2)
- Bcl10 (B cell leukemia/lymphoma 10)
- Nppa (natriuretic peptide type A)
- Tlr8 (toll-like receptor 8)
- Kcnj2 (potassium inwardly-rectifying channel, subfamily J, member 2)
- Slc2a1 (solute carrier family 2 (facilitated glucose transporter), member 1)
- Myd88 (myeloid differentiation primary response gene 88)
- Chek1 (checkpoint kinase 1)
- Bmp6 (bone morphogenetic protein 6)
- Mapk3 (mitogen-activated protein kinase 3)
- Fadd (Fas associated via death domain)
- Tnfrsf1a (tumor necrosis factor receptor superfamily, member 1a)
- Itga2 (integrin alpha 2)
- Map3k14 (mitogen-activated protein kinase kinase kinase 14)
- Hsp90aa1 (heat shock protein 90, alpha (cytosolic), class A member 1)
- Il1b (interleukin 1 beta)
- Gclc (glutamate-cysteine ligase, catalytic subunit)
- Gadd45a (growth arrest and DNA-damage-inducible 45 alpha)

GO term: cellular response to mechanical stimulus
Any process that results in a change in state or activity of a cell (in terms of movement, secretion, enzyme production, gene expression, etc.) as a result of a mechanical stimulus.
Identifier: GO:0071260
Synonyms: cellular mechanical stimulus response
Parent terms: is a response to mechanical stimulus; is a cellular response to abiotic stimulus; is a cellular response to external stimulus
